ubiquitin-modified protein reader activity
Bos taurus, Gene Ontology annotations

A molecular adaptor recognizes and binds a target protein containing a ubiquitination modification and brings the target protein into contact with another protein to allow those proteins to function in a coordinated way.

Identifier: GO:0140036
Synonyms: ubiquitin-dependent protein binding
Parent terms: is a ubiquitin-like protein reader activity
Child terms with annotated genes: ubiquitin-modified histone reader activity (4)
Aspect: molecular function
Evidence codes: IBA biological aspect of ancestor; IEA electronic annotation; ISS sequence or structural similarity

Genes annotated directly (6):
- FAAP20 (FA core complex associated protein 20): enables, ISS
- VCP (valosin containing protein): enables, IEA
- RIOK3 (RIO kinase 3): enables, ISS
- ANKRD13A (ankyrin repeat domain 13A): enables, IBA; IEA
- ANKRD13D (ankyrin repeat domain 13D): enables, IBA; IEA
- ANKRD13B (ankyrin repeat domain 13B): enables, IEA

Further genes annotated to more specific terms (4):
TP53BP1 UIMC1 RNF169 DNAJC2
